Organism: Gallus gallus
Source: Gene Ontology annotations
Aspect: biological process
Evidence codes: IBA biological aspect of ancestor; IDA direct assay; IEA electronic annotation

Genes annotated directly (8):
- ALCAM (activated leukocyte cell adhesion molecule): involved in, IDA PMID:1931049
- CLSTN1 (calsyntenin 1): involved in, IEA; IBA
- CLSTN3 (calsyntenin 3): involved in, IEA; IBA
- DSCAM (DS cell adhesion molecule): involved in, IDA PMID:18216854; IBA; IEA
- DSCAML1 (DS cell adhesion molecule like 1): involved in, IDA PMID:18216854; IEA; IBA
- NRCAM (neuronal cell adhesion molecule): involved in, IDA PMID:1527169
- SDK1 (sidekick cell adhesion molecule 1): involved in, IDA PMID:12230981; IDA PMID:18216854; IBA; IEA
- SDK2 (sidekick cell adhesion molecule 2): involved in, IDA PMID:12230981; IDA PMID:18216854; IBA; IEA

Genes annotated directly: involved in, IEA (94):
A0A8V0XTP1, A0A8V0Y376, A0A8V0Y3R5, A0A8V0Y4J3, A0A8V0Y4Q0, A0A8V0Y8G2, A0A8V0Y8Q6, A0A8V0Y912, A0A8V0Y963, A0A8V0Y969, A0A8V0Y9A2, A0A8V0Y9G2, A0A8V0Y9I1, A0A8V0Y9J7, A0A8V0Y9Q6, A0A8V0Y9R8, A0A8V0Y9Z0, A0A8V0YA27, A0A8V0YA68, A0A8V0YBQ5, A0A8V0YBZ8, A0A8V0YC21, A0A8V0YEJ4, A0A8V0YGJ0, A0A8V0YH40,
A0A8V0YHQ9, A0A8V0YHX4, A0A8V0YMH8, A0A8V0YWU8, A0A8V1AE21, CADNL, CDH1, CDH10, CDH11, CDH12, CDH13, CDH15, CDH17, CDH18, CDH19, CDH2, CDH20, CDH22, CDH23, CDH3, CDH4, CDH5, CDH6, CDH7, CDH8,
CDH9, CDHR1, CDHR2, CDHR3, CDHR5, CELSR2, CELSR3, CLSTN2, DCHS1, DSC1, DSG2, DSG4, FAT1, FAT2, FAT3, FAT4, IGSF11, LOC100859022, LOC107049090, LOC107050560, LOC112533425, LOC121106708, LOC121106719, LOC414835, LOC421195,
LOC430496, LOC768760, PCDH1, PCDH10, PCDH11X, PCDH12, PCDH15, PCDH17, PCDH18, PCDH19, PCDH20, PCDH7, PCDH8, PCDH9, PCDHGC5, PECAM1, PLXNB2, PTPRT, RET

Genes annotated directly: involved in, IBA (18):
CADM2, PALLD, ESAM, NEXN, ROBO4, TGFBI, CNTN6, PTK7, NFASC, BSG, HMCN1, MDGA1, POSTN, PRTG, NPTN, L1CAM, LOC101750739, CNTN4

Genes annotated directly: involved in, IBA; IEA (5):
- NECTIN3 (nectin cell adhesion molecule 3)
- CADM1 (cell adhesion molecule 1)
- ROBO1 (roundabout guidance receptor 1)
- NECTIN1 (nectin cell adhesion molecule 1)
- CADM3 (cell adhesion molecule 3)

GO term: homophilic cell-cell adhesion
The attachment of an adhesion molecule in one cell to an identical molecule in an adjacent cell.
Identifier: GO:0007156
Parent terms: is a cell-cell adhesion
